Organism: Homo sapiens
Source: Harmonizome dataset HPO Gene-Disease Associations
Set type: phenotype
Association: gene-phenotype associations by mapping disease genes to disease phenotypes
Measurement: association by data aggregation

Genes (374):
ABCA12, ABCC9, ACAN, ACOX1, ACTB, ACTG1, ACTG2, ACVR1, ADAMTS10, ADAMTS2, ADAMTSL2, AHI1, AKT3, ALX3, ANKRD11, ANTXR2, ARHGAP31, ARID1A, ARID1B, ARL13B, ARL6, ARSL, ARVCF, ASXL1, ATL3,
ATR, B3GALT6, B3GAT3, B9D1, B9D2, BANF1, BBIP1, BBS1, BBS10, BBS12, BBS2, BBS4, BBS5, BBS7, BBS9, BCOR, BCR, BHLHA9, BLM, BMP2, BMP4, BMPR1B, BPNT2, BRCA2, BRIP1,
CANT1, CC2D2A, CCBE1, CCDC22, CCN6, CCND2, CD96, CDC6, CDT1, CEP290, CEP41, CHD7, CHL1, CHRNA1, CHRND, CHRNG, CHST3, CHSY1, CLCF1, CLCN7, CNTN4, COL10A1, COL11A1, COL11A2, COL12A1,
COL17A1, COL2A1, COL3A1, COL6A1, COL6A2, COL6A3, COMP, COMT, CPLANE1, CRBN, CREBBP, CRKL, CRLF1, CSPP1, CTDP1, CTSC, CTSK, DDR2, DDX59, DHCR7, DHODH, DLL3, DOCK6, DOK7, DPYS,
DSP, DYM, DYNC2H1, DYNC2I1, DYNC2I2, EDA, EDA2R, EFNB1, EFTUD2, EIF2AK3, EIF4A3, EMG1, EOGT, EP300, EPHX1, ERCC1, ERCC2, ERCC4, ERCC5, ERCC6, ERCC8, EVC, EVC2, EZH2, FAM111A,
FANCA, FANCB, FANCC, FANCD2, FANCE, FANCF, FANCG, FANCI, FANCL, FANCM, FAT4, FBN1, FBN2, FERMT1, FGD1, FGF10, FGF9, FGFR1, FGFR2, FGFR3, FIG4, FLII, FLNA, FLNB, FNBP4,
FRAS1, FREM2, FTSJ1, G6PC3, GABRD, GATA1, GATA4, GDF5, GGCX, GJA1, GJB6, GLI2, GLI3, GNPTAB, GP1BB, GPC3, GPC4, GRIP1, H19, HDAC4, HES7, HIRA, HOXA13, HOXD13, HPGD,
HYLS1, IFT122, IFT140, IFT172, IFT27, IFT43, IFT80, IGHMBP2, IHH, IKBKG, IL11RA, INPP5E, INPPL1, ITGB4, JAG1, KAT6B, KCNAB2, KCNJ2, KCNJ8, KDM5C, KIF22, KIF7, KMT2A, L1CAM, LAMA3,
LAMB3, LAMC2, LBR, LETM1, LFNG, LIFR, LIG4, LMBR1, LMNA, LZTFL1, MAFB, MAPK1, MBTPS2, MED12, MEGF10, MEGF8, MESP2, MGP, MIPOL1, MIR17HG, MKKS, MKS1, MMP2, MSX2, MYBPC1,
MYCN, MYH3, MYH8, NAA10, NEK1, NELFA, NFIX, NHS, NLRP3, NOD2, NOG, NOTCH1, NOTCH2, NPHP1, NPR2, NSD1, NSD2, NSUN2, OCRL, OFD1, ORC1, ORC4, ORC6, PALB2, PAX3,
PCNT, PDE4D, PDE6D, PHF6, PHF8, PIEZO2, PIGV, PIK3CA, PIK3R1, PIK3R2, PITX1, POC1A, PORCN, PRDM16, PRG4, PRKAR1A, PSMB8, PTCH1, PTCH2, PTDSS1, PTEN, PTHLH, RAB23, RAB33B, RAB3GAP1,
RAB3GAP2, RAD51C, RAI1, RAPSN, RBBP8, RBM8A, RBPJ, RECQL4, RETREG1, RIPK4, RMRP, RNU4ATAC, ROR2, RPGRIP1, RPGRIP1L, RPL11, RPL15, RPL5, RPS19, RPS6KA3, RUNX2, SALL1, SALL4, SATB2, SC5D,
SCARF2, SDCCAG8, SEMA3E, SETBP1, SF3B4, SH2B1, SH3PXD2B, SHH, SKI, SLC16A2, SLC26A2, SLC35A3, SLC39A13, SLX4, SMARCA2, SMARCA4, SMARCB1, SMARCE1, SMOC1, SNIP1, SNX3, SOX11, SOX9, SRCAP, STAMBP,
SUFU, SUMF1, TBC1D24, TBX1, TBX3, TBX5, TCTN1, TCTN2, TCTN3, TFAP2A, TFAP2B, TGFBR1, TGFBR2, TMCO1, TMEM138, TMEM216, TMEM231, TMEM237, TMEM67, TMEM70, TNNI2, TNNT3, TP63, TPM2, TRIM32,
TRPS1, TRPV4, TTC21B, TTC8, TUBB3, TWIST1, UBA1, UFD1, UPF3B, USP9X, WASHC5, WDPCP, WDR19, WDR35, WFS1, WNK1, WNT5A, WNT7A, XYLT1, ZBTB20, ZDHHC9, ZIC3, ZMPSTE24, ZNF423

Set: abnormality of phalanx of finger
Abnormalities affecting the phalanx of finger. (Human Phenotype Ontology, HP_0005918)
Link: http://compbio.charite.de/hpoweb/showterm?id=HP:0005918
